GO term: L-ornithine transmembrane transport
Species: Drosophila melanogaster
Database: Gene Ontology annotations
Description: The directed movement of L-ornithine across a membrane.
Identifier: GO:1903352
Parent terms: is a ornithine transport; is a L-alpha-amino acid transmembrane transport
Child terms with annotated genes: mitochondrial L-ornithine transmembrane transport (3)
Aspect: biological process
Evidence codes: IBA biological aspect of ancestor

Genes annotated directly (3):
- CG5535 (uncharacterized protein): involved in, IBA
- CG7255 (uncharacterized protein): involved in, IBA
- slif (slimfast): involved in, IBA

Further genes annotated to more specific terms (3):
CG1628, CG4995, CG5646
